microRNA set: Cass4
Species: Mus musculus
Database: miEAA, miRTarBase mature

microRNAs (7):
mmu-miR-337-3p mmu-miR-1195 mmu-miR-874-3p mmu-miR-3074-5p mmu-miR-3089-5p mmu-miR-681 mmu-miR-1950
